ZBTB26 (zinc finger and BTB domain containing 26)
Homo sapiens, ChEA3 tissue library, hematopoietic

Content: genes co-expressed with the factor in samples of this tissue

Co-expressed genes (300):
ZNF287, RNF2P1, NF1P5, HCG4, RAB6D, STPG2, RP11-175E9.2, RSL24D1P9, DDX11L10, DDX11L1, KIF25, RP1-261D10.1, RNF25, NF1P3, SCN2A, RP5-925F19.1, FGF7P2, ABHD17AP8, AC073135.4, RP11-822E23.5, SNRPCP17, MTCO1P43, RP11-252I14.1, OR7A3P, RP11-358N4.3,
NMNAT1P3, RP11-312J18.7, LINC02572, NKX3-1, LONRF2, OR6Q1, GS1-541M1.2, RP11-12D5.2, HNF4A, TLR12P, RPS3AP1, FOSL1P1, GLUD1P4, ENPP7P1, SMCP, TRBV20-1, ZNHIT1P1, CTD-2560C21.1, RP11-510I6.3, RP11-798G7.4, FAM217B, RP11-790I12.3, RHOF, JMJD6, TXNP6,
EIF1P7, CEACAMP8, KRTAP4-11, FAM201B, FBXW4, CTD-2517O10.5, RP11-324J13.1, RNF2, RP11-995C19.2, DDX11L9, MSRB2, RP11-553E24.1, ZNF735, RP11-241F15.5, MSS51, OR2W6P, MICU1, RP11-1281K21.9, RP11-159K7.1, RP1-85D24.1, PCID2, ADAD1, VN1R69P, FDX1P1, HLA-F,
NEFMP1, RP1-85D24.2, ZKSCAN5, MMEL1, RP11-950K24.2, ANKRD26P2, TNFSF9, AC114776.1, RPL23AP23, NDUFA5P12, AP000889.2, KRT18P47, ZSCAN5C, CCDC175, ACVR2B, ZNF566, CPPED1, RP1-85D24.3, CH17-39B16.5, AGTPBP1, IPO13, TAAR2, GYG1, RPS11P1, GAPDHP37,
AC005019.2, OR52N5, RP11-89K11.1, NDUFAF4P2, CIMAP1D, RPL23, AC079741.2, RP11-123J14.1, PCGF7P, ZNF829, OVOL1, RP11-88L20.1, FAM133A, RPLP2P1, DRAM2, SRIP3, RP11-586D5.3, STIM1, METTL9, DMRTA2, AC010240.3, C2CD5, ZNF836, SV2A, GCSHP3,
AC018865.5, CTC-412M14.6, SLC19A1, OR5AK2, NAA50, HMGN1P26, HSPA8P6, CIMIP6, MRGPRX1, TRBV13, ZNF681, CPAP, RELA, ZNF736P9Y, RP11-438N5.2, DLG5, RPS26P3, RP11-883G10.1, COQ9, FGFR3P5, OR4A41P, ASB7, CDY4P, DDX11L2, TRBV6-9,
SIGLEC26P, KCNA2, RP11-293A21.2, NME5, CTC-451P13.1, SUMO1P3, HNRNPA1P74, PLEKHM1, AKR1B10P2, RP11-1036F1.1, RP11-1415C14.4, RP11-192C21.1, RSL24D1, RBM11, SRIP2, DMAC1P1, DBF4P1, AADACL4, PROKR1, AC092106.2, EEF2KMT, HNRNPA3P5, PPP6C, APOOP1, ZBTB21,
ANKRD7, ARL13B, ATXN7L3, TRAV10, SHPK, RP1-199J3.5, DKK4, APCDD1L, FOSL1, UGT1A7, AC002398.9, HIC2, TOMM20P4, IL36RN, PPP1R2B, C1orf141, PFDN5, AC010878.3, AL022237.3, PPM1B, PRXL2B, KRT18P15, ZSCAN30, PON2, TMEM147,
RP11-986G18.3, RP11-143E21.1, USP44, PIGUP1, FAM231D, VN2R9P, SNUPN, CTD-2345H1.1, SIGIRR, ARX, P2RX1, POLR1HASP, NMUR2, RP11-697H10.1, CTD-2290C23.1, DPY19L2P1, LSM1, RP11-346J10.2, ZNF542P, HMGA1P2, HNRNPA1P42, NKAIN1P1, RP11-439K3.4, ENSAP1, ZNF572,
AP000304.12, KDM6A, DNAH17, ZSCAN5A, RPL17-C18orf32, COX6CP6, RP11-69M1.4, PPP2R5B, AGRP, DNAJB5, RP11-70F11.2, APOA1, FAM8A1, RP11-972K6.1, NACC2, KDM2B, ODAD1, CALR4P, ANGPTL5, TMEM252, RPS27P15, SCAND1, RP5-1057J7.1, SNRNP27, ADRA1D,
RP11-248J23.7, CHMP1B, DUX4L18, GAPDHP31, P2RY10, GAPDHP64, DEFB108B, SLC39A10, SIGLEC28P, LLPHP1, C4B_2, COL10A1, SAP30L, RP11-146D12.5, DOCK2, TBX19, RPS7P12, MFHAS1, NBEAL1, RSL24D1P11, KLC4, FLG2, RP11-134E15.2, MCF2L2, EPM2A,
TMED7, DDX11L16, FIGN, ARHGEF10, TUFT1, ATP6AP1, GLO1, RP11-154D3.1, NLN, RP11-195C7.3, TSPAN4, SCGB1D5P, RP11-567O18.1, RPS26P28, RPS24P6, BZW1P2, ACTG1P4, RNF168, COX4I1P2, RHEBP1, DUXAP9, AC008280.1, ENY2, RP11-777J24.1, RPL24P4
